microRNA set: negative regulation of striated muscle cell apoptotic process (GO:0010664)
Species: Mus musculus
Database: miEAA, GO Annotations indirect mature

microRNAs (8):
mmu-miR-712-5p mmu-miR-384-3p mmu-miR-3473d mmu-miR-3072-3p mmu-miR-7b-5p mmu-miR-343 mmu-miR-674-5p mmu-miR-136-5p
